# positive regulation of T cell migration

Organism: Mus musculus
Source: Gene Ontology annotations
Aspect: biological process
Evidence codes: IBA biological aspect of ancestor; IDA direct assay; IEA electronic annotation; IMP mutant phenotype; ISO sequence orthology; ISS sequence or structural similarity; NAS non-traceable author statement

Any process that activates or increases the frequency, rate or extent of T cell migration.

Genes annotated directly (23):
- Abl1 (Abl proto-oncogene 1, non-receptor tyrosine kinase): involved in, IMP PMID:22810897; IEA
- Abl2 (ABL proto-oncogene 2, non-receptor tyrosine kinase): involved in, IMP PMID:22810897; IEA
- Adam8 (a disintegrin and metallopeptidase domain 8): involved in, IMP PMID:20194813
- Aif1 (allograft inflammatory factor 1): involved in, ISS; IEA; ISO
- App (amyloid beta precursor protein): involved in, ISO
- Ascl2 (achaete-scute family bHLH transcription factor 2): involved in, IMP PMID:24463518
- Ccl20 (C-C motif chemokine ligand 20): acts upstream of or within, ISO PMID:23620790
- Ccl21a (C-C motif chemokine ligand 21 (serine)): acts upstream of or within, ISO PMID:23620790
- Ccl5 (C-C motif chemokine ligand 5): acts upstream of or within, ISO PMID:23620790
- Cxcl10 (C-X-C motif chemokine ligand 10): acts upstream of or within, ISO PMID:23620790
- Cxcl12 (C-X-C motif chemokine ligand 12): acts upstream of or within, ISO PMID:23620790
- Dock8 (dedicator of cytokinesis 8): involved in, IMP PMID:28028151; IBA; IEA; ISO
- Itga4 (integrin alpha 4): involved in, ISO
- Itgb3 (integrin beta 3): involved in, IDA (occurs in T-helper 2 cell) PMID:21670307
- Lgals9 (lectin, galactose binding, soluble 9): involved in, IDA PMID:21670307
- P4hb (prolyl 4-hydroxylase, beta polypeptide): involved in, IEA; ISO
- Pycard (PYD and CARD domain containing): involved in, IMP PMID:21892172
- Rhoa (ras homolog family member A): involved in, ISS; IEA; ISO
- Selenok (selenoprotein K): acts upstream of or within, IMP (positively regulates T cell migration) PMID:21220695
- Spn (sialophorin): involved in, IMP PMID:17638845
- Tmem102 (transmembrane protein 102): acts upstream of or within, IDA PMID:23620790; IMP PMID:23620790; ISO PMID:23620790 | involved in, IEA
- Tnfrsf14 (tumor necrosis factor receptor superfamily, member 14 (herpesvirus entry mediator)): acts upstream of or within, IMP (positively regulates T cell migration) PMID:21236258 | involved in, IBA
- Tnfsf4 (tumor necrosis factor (ligand) superfamily, member 4): involved in, NAS PMID:9670042

Further genes annotated to more specific terms (15):
- Adam17 (a disintegrin and metallopeptidase domain 17)
- Xcl1 (chemokine (C motif) ligand 1)
- Cd99l2 (CD99 antigen-like 2)
- Fadd (Fas associated via death domain)
- Med23 (mediator complex subunit 23)
- Tnfsf14 (tumor necrosis factor (ligand) superfamily, member 14)
- Adam10 (a disintegrin and metallopeptidase domain 10)
- Ccr2 (C-C motif chemokine receptor 2)
- Oxsr1 (oxidative-stress responsive 1)
- Stk39 (serine/threonine kinase 39)
- Cxcl13 (C-X-C motif chemokine ligand 13)
- Ccl27a (C-C motif chemokine ligand 27A)
- Wnk1 (WNK lysine deficient protein kinase 1)
- Wnt5a (WNT family member 5A)
- Ccr7 (C-C motif chemokine receptor 7)

Identifier: GO:2000406
Synonyms: positive regulation of T lymphocyte migration; positive regulation of T-cell migration; positive regulation of T-lymphocyte migration
Parent terms: is a positive regulation of lymphocyte migration; is a regulation of T cell migration
Regulates: positively regulates T cell migration
Child terms with annotated genes: positive regulation of T cell chemotaxis (15); positive regulation of T cell extravasation (4); positive regulation of thymocyte migration (4)
